glucocorticoids
Homo sapiens, DGIdb

Targets (13):
- CRHR1 (corticotropin releasing hormone receptor 1): PharmGKB
- NLRP1 (NLR family pyrin domain containing 1): PharmGKB
- FKBP5 (FKBP prolyl isomerase 5): PharmGKB
- CDH2 (cadherin 2): PharmGKB
- GLCCI1 (glucocorticoid induced 1): PharmGKB
- HLA-E (major histocompatibility complex, class I, E): PharmGKB
- HSD3B1 (hydroxy-delta-5-steroid dehydrogenase, 3 beta- and steroid delta-isomerase 1): PharmGKB
- ABCB1 (ATP binding cassette subfamily B member 1): PharmGKB
- TNF (tumor necrosis factor): PharmGKB
- NR3C1 (nuclear receptor subfamily 3 group C member 1): PharmGKB
- KLRD1 (killer cell lectin like receptor D1): PharmGKB
- CYP17A1 (cytochrome P450 family 17 subfamily A member 1): PharmGKB
- ATP5F1E (ATP synthase F1 subunit epsilon): PharmGKB
